Organism: Homo sapiens
Source: Harmonizome dataset GDSC Cell Line Gene Expression Profiles
Set type: cell line
Association: gene-cell line associations by differential expression of gene across cell lines
Measurement: gene expression by microarray

High expression (150):
SIN3B NTSR1 HPCAL1 MUC5AC ABCA6 HPS6 NOX5 ARAF SLC20A1 COL7A1 EGR4 KLHL18 LRP5 SYN1 CAPRIN2 NR1H3 HP ST3GAL5 ADAM8 SIX2 NOLC1 WLS GPR153 LPCAT4 DDX10
ST6GALNAC4 SLC6A12 TIMP1 TFF2 NHERF2 DHX30 GNE CIDEC GGT5 IFRD2 MAGI1 MPG PTGIS SLC5A3 PRSS2 ABCA1 PHC2 TGFB1 PPRC1 DHRS9 PORCN OGFR PVT1 PHLDB1 CSTF1
MORC4 SFXN3 GFPT2 PRSS3P2 CYP11A1 STAU1 PC CTDSP1 GBP2 RXFP3 IQSEC1 DNAJB12 LTBP3 ELK1 SLC9A8 CALB2 VCL PRKAR2A PRSS21 PLP2 CENPB WNT4 PSME4 GCKR ZNF174
SLC23A2 PSMF1 CAP1 ANXA10 TGM2 EGR3 EPHB6 BIN1 GCN1 SPINK4 CDCP1 HAPLN1 SPTAN1 SMOX KDR OR2C1 CSNK2A1 NOP56 PTPRE LHX1 CDS2 WDR13 TUBGCP2 CDC42BPA TEX261
MRPS6 MMP1 FCGBP GDF2 THYN1 BMP2 RNF123 SLCO4A1 DUSP6 HYAL3 PLLP CCDC69 DKFZP564C152 NR5A2 GRPEL1 CCT7 SPRED2 GAS2L1 ABCD1 CALHM2 IRF3 TBL3 NTS HSDL2 SLC75A1
CST4 ZNF512B CNNM1 MSX1 SLC16A3 SCAP IER2 MOGS SH3BP2 RRP9 COL6A1 CEBPB PTPRA C1GALT1C1 UCKL1 CST1 CHD1L LILRA3 ADAMTS13 SMAD3 PRNP RNF126P1 ITPA ADGRE2 IL33R

Low expression (115):
- NRG1 (neuregulin 1)
- PEX2 (peroxisomal biogenesis factor 2)
- OR2B6 (olfactory receptor family 2 subfamily B member 6)
- VPS41 (VPS41 subunit of HOPS complex)
- PAFAH2 (platelet activating factor acetylhydrolase 2)
- RNF115 (ring finger protein 115)
- ZNF12 (zinc finger protein 12)
- MAP3K2 (mitogen-activated protein kinase kinase kinase 2)
- SNX16 (sorting nexin 16)
- MYO9A (myosin IXA)
- HPS4 (HPS4 biogenesis of lysosomal organelles complex 3 subunit 2)
- ST6GALNAC5 (ST6 N-acetylgalactosaminide alpha-2,6-sialyltransferase 5)
- SPIDR (scaffold protein involved in DNA repair)
- RBMS3 (RNA binding motif single stranded interacting protein 3)
- SLC25A40 (solute carrier family 25 member 40)
- IFRD1 (interferon related developmental regulator 1)
- BRIP1 (BRCA1 interacting DNA helicase 1)
- UBE2G1 (ubiquitin conjugating enzyme E2 G1)
- INPP4A (inositol polyphosphate-4-phosphatase type I A)
- KCNJ8 (potassium inwardly rectifying channel subfamily J member 8)
- ZNF208 (zinc finger protein 208)
- INSIG1 (insulin induced gene 1)
- TSN (translin)
- BICRAL (BICRA like chromatin remodeling complex associated protein)
- SNAPC3 (small nuclear RNA activating complex polypeptide 3)
- CXADR (CXADR cell adhesion molecule)
- H2AC15 (H2A clustered histone 15)
- PUM1 (pumilio RNA binding family member 1)
- LHFPL6 (LHFPL tetraspan subfamily member 6)
- ZNF528 (zinc finger protein 528)
- ELAC1 (elaC ribonuclease Z 1)
- SYNE1 (spectrin repeat containing nuclear envelope protein 1)
- SNX13 (sorting nexin 13)
- GCC1 (GRIP and coiled-coil domain containing 1)
- POU2F2 (POU class 2 homeobox 2)
- TCEA1 (transcription elongation factor A1)
- SCUBE2 (signal peptide, CUB domain and EGF like domain containing 2)
- WHR1 (winged helix repair factor 1)
- ITM2B (integral membrane protein 2B)
- RIMS1 (regulating synaptic membrane exocytosis 1)
- PRPS1L1 (phosphoribosyl pyrophosphate synthetase 1 like 1)
- DRC3 (dynein regulatory complex subunit 3)
- LST1 (leukocyte specific transcript 1)
- AGAP2 (ArfGAP with GTPase domain, ankyrin repeat and PH domain 2)
- NUP42 (nucleoporin 42)
- CD34 (CD34 molecule)
- PSMA2 (proteasome 20S subunit alpha 2)
- LMAN1 (lectin, mannose binding 1)
- UBE2V2 (ubiquitin conjugating enzyme E2 V2)
- HAT1 (histone acetyltransferase 1)
- NUP153 (nucleoporin 153)
- TTN (titin)
- APOH (apolipoprotein H)
- GABBR2 (gamma-aminobutyric acid type B receptor subunit 2)
- PCID2 (PCI domain containing 2)
- NDUFB5 (NADH:ubiquinone oxidoreductase subunit B5)
- N4BP1 (NEDD4 binding protein 1)
- EIF4EBP2 (eukaryotic translation initiation factor 4E binding protein 2)
- SLC16A2 (solute carrier family 16 member 2)
- SMAD4 (SMAD family member 4)
- GRIN2B (glutamate ionotropic receptor NMDA type subunit 2B)
- DTX2P1-UPK3BP1-PMS2P11 (DTX2P1-UPK3BP1-PMS2P11 readthrough, transcribed pseudogene)
- MYLK (myosin light chain kinase)
- GATM (glycine amidinotransferase)
- KMT5A (lysine methyltransferase 5A)
- CNR1 (cannabinoid receptor 1)
- ACAP2 (ArfGAP with coiled-coil, ankyrin repeat and PH domains 2)
- H2AZ2 (H2A.Z variant histone 2)
- A4GNT (alpha-1,4-N-acetylglucosaminyltransferase)
- NUP50 (nucleoporin 50)
- FN3K (fructosamine 3 kinase)
- ZNF665 (zinc finger protein 665)
- MKRN1 (makorin ring finger protein 1)
- CDON (cell adhesion associated, oncogene regulated)
- PAPPA2 (pappalysin 2)
- CDK6 (cyclin dependent kinase 6)
- RFPL3 (ret finger protein like 3)
- ORC3 (origin recognition complex subunit 3)
- MYH14 (myosin heavy chain 14)
- SNN (stannin)
- TMCC2 (transmembrane and coiled-coil domain family 2)
- RTN1 (reticulon 1)
- KLHL12 (kelch like family member 12)
- RGS5 (regulator of G protein signaling 5)
- MAP6D1 (MAP6 domain containing 1)
- SULT4A1 (sulfotransferase family 4A member 1)
- VTCN1 (V-set domain containing T cell activation inhibitor 1)
- THAP1 (THAP domain containing 1)
- VPS8 (VPS8 subunit of CORVET complex)
- KRT38 (keratin 38)
- IGFALS (insulin like growth factor binding protein acid labile subunit)
- TM2D3 (TM2 domain containing 3)
- GABPB2 (GA binding protein transcription factor subunit beta 2)
- AVL9 (AVL9 cell migration associated)
- KIR3DL1 (killer cell immunoglobulin like receptor, three Ig domains and long cytoplasmic tail 1)
- XPO7 (exportin 7)
- MGC2889 (uncharacterized protein MGC2889)
- ARFGAP3 (ARF GTPase activating protein 3)
- SLCO2B1 (solute carrier organic anion transporter family member 2B1)
- LONRF1 (LON peptidase N-terminal domain and ring finger 1)
- ZC3H7A (zinc finger CCCH-type containing 7A)
- ARFGEF1 (ARF guanine nucleotide exchange factor 1)
- LAMTOR3 (late endosomal/lysosomal adaptor, MAPK and MTOR activator 3)
- TCF7L1 (transcription factor 7 like 1)
- H2AC13 (H2A clustered histone 13)
- PPP1R2 (protein phosphatase 1 regulatory inhibitor subunit 2)
- MBD1 (methyl-CpG binding domain protein 1)
- PPP2CB (protein phosphatase 2 catalytic subunit beta)
- NIPSNAP3B (nipsnap homolog 3B)
- OAZ3 (ornithine decarboxylase antizyme 3)
- ZNF318 (zinc finger protein 318)
- NRGN (neurogranin)
- PIP (prolactin induced protein)
- NOD2 (nucleotide binding oligomerization domain containing 2)
- ARMC1 (armadillo repeat containing 1)

Gene set: PSN1
Human pancreatic adenocarcinoma cell line. (BRENDA Tissue and Enzyme Source Ontology, BTO_0005179)
